FUS (FUS DNA/RNA binding protein) (part 1 of 2)
Homo sapiens, TFLink, small- and large-scale evidence

Targets (6601):
MUTYH, NF1, GTF2H3, ARHGEF16, PRRC2A, TMEM259, CIZ1, TARS3, GSDME, ANKRD54, MTA2, USP4, OPN3, GSG1L, RNF130, FNDC10, SLC10A3, ELOA, NEMP1, TMED3, MCM8, FSIP2, SZT2, FZD4, CORO2A,
MMP14, COX5A, ALDH1B1, DNAH14, SDHAF2, THEM4, DUSP12, FN3KRP, NUDT4B, MT1E, TEN1, MLX, SUCLA2, OTULIN, GMPS, HPS3, SAFB2, TCOF1, PCBD2, TLR5, ITFG1, AKAP8, SCYL1, NRF1, TMEM200A,
SCN1B, CYP2R1, TEX261, ADCY3, BOLA3, GLE1, LBR, DCLRE1C, SNRPD3, GATA2, CACUL1, ZNF507, H6PD, ENOPH1, CCDC68, TICAM1, SMG6, SSH3, MTDH, COPRS, RUSC1, ZNF557, ARPC1B, CBX6, ZBTB48,
ATP5PD, SLCO4A1, BRCC3, NUDT16, CYP1B1, SYBU, RASGRP1, DHRS12, TRIM28, SMAD3, FER, LIG4, SWT1, TEFM, ENO2, HERC6, CCR10, DNAJC25-GNG10, SPAST, ABR, L3HYPDH, SPPL2A, RPL10, GTPBP1, CFAP99,
AK1, GPSM1, VWA1, NCBP2AS2, SLC7A5, ENTPD7, CHMP6, MORN1, TNRC6C, CYC1, SCRN2, MLXIP, GOLGA7, WDR82, CACFD1, UTRN, SLC36A4, PGAP2, PAQR4, PDXK, PARM1, WDCP, ECSIT, LAMP1, STRADA,
FAM149B1, TAX1BP3, BMPR2, FAM182B, TNFAIP2, G3BP1, PPFIA1, NPW, SSH2, SRBD1, NFE2L2, ZNF71, HNRNPA0, ANKRD13B, SHARPIN, CBLN3, IL5, PRKCD, YWHAB, USP21, MATR3, P2RY2, CYP39A1, ANAPC4, TTLL3,
SEMA4B, SLC25A37, POLI, VPS51, MAOB, ATAD2, TBC1D7, PYY, ERCC3, ADAMTS14, CXorf58, DOHH, FLOT2, DUS1L, UBE2R2, SELENOW, QSOX1, TMEM184A, TTLL12, HCFC1R1, PKDCC, DPP7, SMARCD1, INPPL1, TSSK3,
NMUR1, ARHGEF7, TTC3, AIF1L, PDGFA, TBC1D17, AP1S2, CDK2AP2, MED12L, NR6A1, HDAC7, CDT1, IFT80, BCAR1, ARHGEF39, FKBP8, SGCB, SNX7, DRG2, CARD19, IQANK1, POFUT4, SLC1A4, CASP2, MSMP,
PRPSAP1, ERI3, H2AC21, ALDH9A1, TRIM45, PCCB, FBLN1, DENND4B, BOD1L1, ARFGEF1, NR4A2, MBTPS1, PTPN9, ALDH4A1, CHPF, SPRED1, DGKH, LTBP4, KLHL27, CIAO3, TMEM145, ACSS3, MRGBP, ASCC3, SNAP29,
ANPEP, TBL1X, ABHD8, ENTPD4, WTAP, DPH7, EHD1, ERBB2, CLDN11, PHF20L1, ARPIN, POLG, GPT, IKBKG, FBXW8, FNDC4, COL19A1, HS1BP3, GNG7, ASS1, KIF7, GOLGA3, MFNG, TRABD2B, GPR108,
YWHAZ, EIF4B, PUM1, SIGMAR1, RSPH3, PARK7, WWP2, PROX1, ZBTB17, RRM2, MPI, ZNF773, CTR9, SLC27A3, LCOR, TET3, SEPTIN1, CLIP2, PDK1, DTWD1, DCUN1D3, IMPA2, TBK1, STARD4, ZNF12,
LIMD1, MYL12B, TMEM14A, ANKZF1, MYH9, PYCR2, HBEGF, CPNE2, SLC25A4, CDYL, STEAP3, CAPN12, PXMP2, PPARD, BRD7, VRK2, TMEM80, ZNF436, DRC4, SYPL1, MAPK8IP3, GDF5, ABCD1, MARCHF8, CDC45,
LARP4B, ADAMTSL5, BRPF1, RBCK1, GPS1, KIF5B, SLC50A1, PNMT, SOCS4, OTX1, PIK3IP1, PCNT, ZNF513, DCAF1, CARMIL3, CHGB, TJP2, NPHP3, PSME2, IL18R1, LRP2BP, CDC34, ATG7, GPR180, RNF207,
PPP1R15B, R3HCC1L, SEC61A2, YLPM1, TTLL1, KDM1A, PARP1, CCNO, XPOT, HSPE1, TAF5L, PPDPF, PRMT3, SIRT1, TSSC4, CCPG1, PPM1H, PHLDB1, CENPS-CORT, NHEJ1, GEMIN8, MORC4, BUD13, CTSL, NABP2,
CUL9, GATM, BIVM, TBCD, FNBP1L, ZMIZ2, NSD1, INTU, PACS2, SNRPA1, KIF23, XPO4, TBC1D24, PNMA8A, CBL, TGFA, IGDCC3, AKAP5, MCF2L, RLF, REL, IRF2, ALAS1, KANK1, HMG20B,
MIR1915HG, MMP23B, SPCS1, MND1, OGDH, STK26, RBM15, PPAT, KDM5B, MGAT4B, TRIP11, ATN1, NCOA5, BAZ1A, ATP8B1, RDH10, GTPBP3, HERPUD2, STAT5B, MPP3, ADAD1, SLC33A2, MSANTD2, CUL1, PIGH,
PSTK, NDUFB10, RGS9, TPM1, HP1BP3, PVR, ANGPTL6, SH3BP2, VPS37B, PNKD, WDTC1, SYMPK, PCNX4, NEURL2, DDHD2, PIGP, CCNI, ACTR1B, PHF21A, PEX5, AVL9, OSTM1, BORCS5, RTN4, L2HGDH,
COQ5, AHCYL1, CLDND1, RAD17, DMGDH, DIAPH1, PPM1J, RAB3D, AFF1, OPRL1, ZFP62, UTS2B, LPIN2, KIT, CARS2, RNF7, CDH2, SLC61A1, CDK14, SNAI1, LAMC1, FZR1, NID1, LLGL1, MLEC,
SCAF4, STYX, A1BG, ROBO3, RMC1, ZNF267, TRIB1, REEP4, ANKMY1, C17orf67, TIGD6, SSNA1, EPPK1, E2F7, CABIN1, TRIM25, PPP1CC, SMOX, ELP2, TUT4, SP6, APOLD1, MGRN1, PLGRKT, GLRX2,
STUM, ZNF451, PLK2, FAM216A, COPS7B, ARID3A, PGF, TMEM65, NSMF, KCTD13, NRP1, SMIM12, NIPSNAP2, SNTB1, KPTN, PRR12, SENP1, ANXA7, TEX38, DYRK3, MBTD1, UBE2D1, NUCLEOLIN, CREB1, KLHDC2,
ITGB7, HYAL2, TIGD7, ME2, PTBP1, GAA, NMB, SLC25A6, L3MBTL1, SNRNP70, SYT7, PDCD2L, MPZL1, PPM1L, RMI1, TSC2, SRRD, CHD9, MEPCE, ZNF696, RAD51D, FASTKD4, EIF5A, ARAP2, PDIK1L,
POMT1, B4GALNT4, ENGASE, ARL16, PFKFB2, KIF3B, NELFB, LIN7B, RPAP2, RYK, SLC2A4RG, BICD2, NDUFS7, MEIG1, PEPD, CIAPIN1, DSCC1, LRRC8A, NECAB3, OTOP2, PRICKLE4, PAN3, MYADM, TMEM230, ZNF628,
BCL6B, CLUH, CFAP74, FBXO43, TMEM170B, PPM1A, LRFN4, INTS10, MAP1LC3B, SAXO5, NHERF1, PERP, HIPK3, FURIN, BRPF3, CDHR2, RAG1, NLN, PC, NCDN, SLX9, BMP1, CTBS, CFAP46, ACSF2,
RPS6KL1, NOC4L, EXO5, TSNAXIP1, TMEM248, RNPEPL1, SANBR, EML1, DCUN1D4, PTMA, FAAP100, SIK2, SYNJ2, CDPF1, URB2, SH3BGR, IRF2BP2, C1orf159, HOXD3, MOB4, MFF, ACSS2, TCP11L1, TRNAU1AP, CDC42EP4,
CRLF1, SFSWAP, TMCO1, SELENOO, OLFML2A, ZNF624, PLPP5, ACD, ARHGEF1, COG3, MAN1C1, PRKAR1B, SLC44A2, CREM, PRPS2, FICD, ARHGEF18, FCGRT, FTH1, SCP2, RGS2, ZYX, AHCTF1, ENKD1, TFAP4,
RALGAPA2, RNF114, CNIH1, CMC2, CHMP4B, SLC25A51, GMIP, MASTL, HECTD2, SUMO3, ARL6IP4, FNTA, GCLC, WDR25, DIMT1, MCMBP, RNF144A, AP1S1, MRM2, CTSV, CDC42BPG, HMMR, TPRA1, LGALS3, RCSD1,
PRXL2B, NUDT19, SEC31A, MFN2, ANKS1A, LRRC75A, SH3BP1, DUSP1, LIMA1, AP4M1, BTG3, NR1D2, SNX3, MTMR9, UNC80, TMEM263, KALRN, B4GAT1, RFC2, LAD1, WDR12, PGAP6, IPO9, TMED2, RUNDC3B,
ATG4B, ZNF771, S100PBP, LIPT1, PRICKLE3, KMT2A, SNAPC3, SRRM3, VDAC3, BLTP3B, PCK2, UAP1, DGKZ, CANX, LSM2, RNASEH2C, C19orf67, NIPSNAP1, NCR3LG1, GMDS, TSC22D1, ETV3, VSNL1, MPHOSPH6, SETD3,
SGMS2, TRAF6, PPFIA3, CCDC122, TSPAN7, FAM53C, SLC29A1, H2AX, GALT, DHX29, CSTB, IKZF1, MOGAT3, CAMTA1, SLC35E2A, KCNIP3, TIMM13, SLC16A10, GGCX, SGO2, C2CD2, UPF3A, TOP1MT, VAT1, NAPB,
UBE2F, NKAIN1, C11orf68, MYDGF, FGFR4, TOM1L1, E4F1, MINPP1, COL2A1, NOL10, PTPRG, DMXL2, RAPGEF3, ANGEL1, MXD3, AGO2, LNPEP, MTRFR, ABCG2, VPS35, RAB8A, CPNE5, SMPD3, IRF5, MRTFB,
SORBS1, DHX33, KRI1, PWWP3A, APH1B, COQ10A, TTBK2, STK17B, TJP1, CRYZL1, TRAPPC12, SMNDC1, IFT38, STAG1, CD99L2, PACC1, WDR5, SMAP2, MAPKBP1, AP3D1, SMO, ARL2, WIZ, TRNT1, SUGP2,
FKBP2, FANCC, NOTUM, SAMD11, DENND1A, NEGR1, PPP3R1, REXO5, TIGD3, REPS1, COMMD2, LIG3, AARSD1, REX1BD, PSMA1, GLT8D1, PLEKHM3, ZNF517, ACTN4, ZDHHC17, TBXAS1, RNF149, SLTM, ARMC5, KIAA0232,
PRKCG, EFHD1, SLC35D1, RGP1, CCDC34, TMEM258, PHLDB2, SLC12A2, CADM4, GYG2, TTLL13, PPARG, STAM2, SLC35G2, RAB7A, UTP4, RNF215, MANEAL, PANK2, DPF1, CCND1, SMARCD3, PIPOX, MRPL4, ZNF324,
FAF2, HGS, CLK4, TLK1, SUSD1, ABHD14B, CD63, NBEA, FXN, SLC7A6OS, CCDC18, KLLN, LIFR, RBL1, ZZZ3, NTMT1, NIFK, AP2M1, SNX21, MC5R, HAUS2, MCM3AP, DYNC1LI2, HEYL, CDKN1B,
SLC35G1, DNAAF9, MAPK14, TBX3, FAN1, PRADC1, HRAS, CDCA4, HECTD4, ATPAF1, MXD1, FUS, AZIN1, EPN1, TRIM67, CCSER2, CC2D2B, FGF9, RWDD3, CDK10, PNKP, RNF157, PARD6A, HAS3, ABCC3,
KSR1, HIF1A, TRIM13, NDRG1, POU2F2, STMN3, ZCCHC2, KATNAL1, KCTD6, TMEM45B, SLC39A13, PUSL1, RBBP4, CMTR1, PIGW, HAGHL, ZBTB4, HACD1, NFIB, ZCCHC4, UPP2, INO80, RILP, MAT2A, DDI2,
PIK3R1, ZNF331, NAA10, PDS5B, MAST1, GMFG, LMBR1, ACACA, VMA21, CARM1, ZSWIM6, MIEF1, CDC73, NR3C1, MPV17L, HOXB2, GLCCI1, CPT2, HERC3, COG5, TMEM64, UBE2I, SPPL3, LTBR, FAM222A,
ATP5F1D, HECTD1, TRIM11, NCKAP1, DUSP6, ZBTB7A, METTL8, GPHN, TNFSF12, TMEM9B, FAM221A, DRAP1, EML5, GAREM2, KIAA1958, TMEM222, WDR62, KAT8, RHOF, SSR1, STK32C, MCRIP1, GGACT, CTSF, LSM4,
GCN1, LHB, PPP5C, PEMT, FOXM1, H2BC17, RRP1B, BICD1, ZNF280B, DNM1, DCAF15, PDS5A, GAS2L1, LGR5, MTCH2, MAP3K4, PDE5A, UNC45A, BOK, INKA1, DONSON, PLPBP, UBE2L6, NAT9, RALGPS1,
CACTIN, SLC25A33, GNG4, FAR1, UCP2, SLC43A3, BRD3OS, RAN, MMP25, CCDC170, CC2D1B, PGAM1, HSPG2, ZNF593, FAM131A, PDAP1, JPT1, RMDN1, MIA2, RABGAP1L, DYNLT2B, TOR1A, SCAMP1, TEDC2, OTUD3,
ZDHHC5, INTS5, SESTD1, NAA80, NAT14, IAH1, WWOX, KLHL23, SETD9, RGS19, PLSCR3, GALC, PPRC1, FABP5, PHF3, ANTKMT, ABL2, CENPN, TMEM59L, THSD4, MAP2K1, ADRM1, TUBGCP3, PCNP, SRSF2,
SEC61A1, SFT2D2, TGM2, THOC6, FHDC1, WDFY1, ARMH4, MAN2A1, BCL2L12, DNMBP, VAMP8, C2orf68, MEX3C, IL17RB, KRTCAP3, H3-3A, DRC10, MED9, SLC66A2, PIERCE1, MTOR, POLE2, SCO1, CCDC138, NMT2,
TCHP, GRK5, ZNF324B, RASA2, YBEY, ANKRD23, ARMC2, NOP56, PSME3IP1, STRIP1, CDC37, NGLY1, ATR, ATP6V0E1, STT3B, AP1B1, TRDMT1, TASP1, SNAPC2, HDAC6, SOCS6, RALY, MEF2B, ELAC1, HIC1,
CCDC107, CSAD, POR, TMEM117, RNF19A, CFAP53, PAFAH1B1, RELL1, RAB28, SLC26A11, MARCHF7, DNAJC7, CEP192, PPP2R5C, ZBTB49, PPP1R2, ECPAS, ABTB1, MIS18BP1, FANCE, ANKRD46, FBXO48, H2BC13, CCNL1, MAPRE3,
PTPN18, GREB1L, TMEM178A, MSH6, MLLT10, CAPZA2, RAPGEF4, ARPC5L, RPN2, LMCD1, NREP, POLR3H, SH3RF1, TBC1D20, KDM2B, SFXN4, SNX19, DHDDS, NOD1, NELFE, LDHA, VPS13D, SYNGR2, DDAH1, DPCD,
EED, RRAD, ZNF354B, UPP1, NUP58, PLXNA2, TECR, SIPA1, DRC9, CDC42EP2, SMPD4, LYRM4, FCSK, LYAR, CARMIL2, GLOD4, EIF2A, GEMIN6, PLEKHG4, VASN, DNAJB1, CXCL16, PCGF5, HHAT, SRSF5,
CAPRIN1, SPOUT1, C3orf70, CDC42BPA, PHTF2, MAP3K20, GAREM1, DHX35, ZNF425, SERAC1, PRKN, CRYBG3, RAB5A, LPCAT4, ZNF639, INTS1, RPP38, GARNL3, SNAI3, KLHDC8B, POGLUT1, XPA, JARID2, TMEM177, SGTB,
MAP3K14, CNNM3, HNRNPL, NDRG2, R3HDM2, TFRC, RSRP1, LASP1, CCNDBP1, DCAF17, BLOC1S3, NUDCD2, FITM2, TFDP1, CLASP2, NFU1, ZBTB2, RPL7, ZNF3, CDKN2C, KRABD3, BLOC1S4, LRRC8B, USP45, TSEN15,
NEK8, ATP5F1E, NHSL3, ABCC11, MTSS1, FBLN7, UBQLN4, FOXP1, FAM241B, ATG9B, TMEM68, GAPVD1, AP1M1, JMJD1C, XBP1, PARPBP, TMEM260, RNF24, FES, PRR7, ADRA2B, TRIM4, POLR2C, NOL4L, ABCA7,
GSK3A, NFATC4, TLN1, ARHGEF25, FAM174C, ARMC9, CHCHD10, PDLIM5, ATP13A1, ING1, EEPD1, PPP4C, VPS13C, TMEM214, NFIL3, TBXA2R, ZNF821, DCTN1, TMEM70, DNAJC1, GAK, PPARGC1B, GINS2, FZD3, ATXN3,
CDK11B, KIF21A, TIFA, MAD2L1BP, TM6SF2, INTS11, QRICH2, TMEM45A, POLR2L, NOVA1, PLCG1, KLF7, UTP18, CHCT1, LIPT2, BCAP29, CEP78, MTCL2, CRKL, GPR176, ZNF770, AAAS, C1orf198, TFAP2A, TMEM121,
GGA3, CALM3, SMG7, BBOF1, BMP2K, LSM7, GCAT, BRD2, ZNRF3, MYO6, OSER1, TRAPPC2L, NANS, C8G, RCL1, PKN2, TRADD, CPPED1, IFRD2, MAP3K9, BCLAF1, POLA1, PTP4A2, RAB2A, NF2,
LACC1, ANXA6, TUSC2, DNAJB2, TEAD1, MROH5, HSP90AB1, FZD8, PLD1, SPTBN1, GATA5, USP40, TMEM42, TMEM91, ICAM5, ITPKC, PWWP2A, DLD, C14orf93, CDC42SE2, IL10RB, APBB1, CBX8, RAMP2, RUSC2,
JMY, ENDOV, PJVK, ADNP, WFS1, ZNF281, CHSY1, PSD, RCC1, ARRDC4, FBXO42, AHSA2P, RALB, SLF2, LSM5, APLF, ASL, VMAC, LRRC58, CUL7, TOR3A, PHYH, UROD, FUNDC2, RDX,
C8orf88, FARP1, FAM78B, SACK1C, SERGEF, PLIN5, PPP1R16B, CCDC3, ZFP36L1, SH2B2, VSIG8, CERS5, MOGAT1, GFI1, ZFTRAF1, CYP2E1, MON1A, MXD4, RPL14, RGS20, CTCFL, DHRS13, MCCC1, RELT, PFKM,
NSUN6, YPEL2, LRCH4, SEPTIN5, NME2, YAF2, TM7SF3, CCDC85C, NPC1, GUCD1, ST3GAL2, MKRN1, DNM2, CUL5, RAPGEFL1, TNRC6A, KIF16B, CUL2, GMPPB, RB1CC1, C11orf98, DENND4A, MEIS2, NOTCH1, PI4KB,
HNRNPAB, RTKN2, RTEL1, PSPH, KRAS, XRN1, CASTOR3P, POFUT2, FIZ1, FZD5, BAHCC1, FBXW11, CXCL12, TACC2, FMNL3, TAF8, C4orf36, PCGF6, GSAP, MFSD12, TECPR2, DCP1A, CBX4, ABCB4, MELTF,
ARSD, SP1, FZD9, BAG3, GIPC2, SAP25, CUX1, NCAPH2, KBTBD2, SGPL1, SLC4A2, PHKB, ACLY, RMI2, LYSMD3, CARS1, ARF1, MRPL58, PIGG, SOWAHD, HNRNPUL1, GVQW3, ZYG11B, SC5D, TPRN,
BEX1, JRKL, GDI1, CCDC117, TDRP, SYN3, BRD3, UNC119B, BORA, MRPS35, LTAP1, DAGLB, MTERF3, AATF, P4HA2, PHACTR2, FERMT2, SOCS2, ELMOD2, JMJD4, MANBAL, ZNF319, FBXO22, RIOX2, FOS,
CCNL2, TRAPPC3, PSIP1, NUDT16L1, MAPK1IP1L, TCF25, CEBPA, UBE2Q1, RABL2A, TNRC18, SDCBP, LEFTY1, HEXB, MOB3B, BTNL9, ZNF623, WASF1, TRIM7, TET2, PFDN2, CD276, SEMA4C, PCCA, KMT2E, COMMD1,
URGCP, DYNC2I2, WASF2, TLCD1, ARHGDIA, SLC35E2B, UBE2N, PIEZO1, KARS1, FAM76A, ANO7, SGPP1, AMACR, SYVN1, MTA3, CERS2, SAFB, SUMF1, COG1, ZNF367, LGR4, VIPR1, DNMT1, RNF145, FOXO3,
SEMA3F, SYP, CCDC106, ZFAT, ADA, FMNL1, SLC30A3, AKAP17A, SUGCT, RPL8, UQCR11, XPNPEP3, SH3GLB1, TIMP3, PCMTD2, UBFD1, MKRN2, DISC1, MRPS27, LTC4S, ACER3, NBPF3, ZBTB33, TSTD2, SEPHS1,
SETD5, CEP20, ACTR3B, KANSL1, MTX2, SYCE1L, DSTN, CLDND2, CRIP1, ZNF697, KAT14, GPR3, SERPINE2, CAPN2, ABRAXAS1, IGF2, FKBP1B, PABPC1, RNF126, HEY1, ERAP1, CHUK, MYL5, C1QTNF6, MIDEAS,
PPP1CA, MAPK1, BZW1, CCT7, UGCG, EIF4EBP1, CFAP221, LGALS1, GAMT, PLD3, CHAMP1, FKBP10, IDUA, CDC50A, ANKAR, ZNF782, EGR2, CLASP1, VCL, POLD2, TKFC, LAMA5, YPEL5, LONP1, CALM2,
CHD1L, DHRS11, N4BP2, UBOX5, MSL2, MAFF, NDST2, PRRC1, DPH1, ESYT3, ADAMTSL4, SLC17A5, NPIPB2, DDX31, SLC1A1, CNBP, PDPR, NRARP, TSNARE1, TOP2B, PSEN2, TAFA2, ABHD13, STX16, ADAM15,
ATP6V1E2, IGF2BP3, FHOD1, LYPLA1, ITGB3, PATZ1, GMFB, GATA4, MACROH2A1, GALK1, TMEM120A, SEC24B, GALNS, MEN1, SRSF9, ACTL6B, CCDC137, TTC12, DCUN1D2, EVI5, PHIP, TMX4, ARHGAP17, FNDC3A, CPAMD8,
MFSD6, PEX3, DAGLA, NCOR2, FBRSL1, TMEM216, NDUFV2, KIF1B, NAP1L1, ANO6, OSBPL11, EFTUD2, PSMD8, NT5C, GAB1, IFT20, SIGIRR, VMA12, MBD2, ARHGAP44, NR4A3, NPAS2, AGRN, NAE1, NRBF2,
TBCEL, H2AC20, KDM7A, SOS2, MALSU1, TGFB2, TTLL9, ARID2, SUN2, PTPN11, AHCY, HEY2, AFDN, PROSER1, MZT2B, CYP24A1, SPEN, ATP6V0D1, CXCL11, ARF4, SMG1, DNAJA1, ACTR3, SLC38A10, GADD45A,
BAIAP2, ROMO1, PRMT2IP, SAR1B, FBXO25, FAM3C, UBE2H, IGF2BP1, FAM219A, KAT6A, SLC38A9, SGSM3, ZNF768, COMTD1, CDC16, SMIM1, MICOS13, DNTTIP1, ANK1, TPT1, EPHA10, POLR2E, ARPC3, CYP1A1, PICALM,
CTHRC1, TSGA10, NUB1, CYP27A1, H2BC21, RPLP1, CLDN16, INKA2, GOPC, TMEM220, SREK1, FBXL20, GBX1, ZNF343, PRPF39, CDH24, KANK4, USP30, SLC27A4, DPYSL3, PKNOX1, LYPD6, B4GALT1, UBTD1, VEGFB,
KIF1C, PHF12, YKT6, WDR35, SPSB2, UBE2D4, SLC37A3, APPL2, DCXR, TNFRSF19, UBE2V2, MRPL39, GNPTG, STX11, IPPK, IQCH, EIF2AK1, PLEKHA3, ST3GAL1, SOX7, SLC38A2, CBLN2, PRRC2B, ZFYVE9, PAQR8,
DDX55, BCL7B, FEN1, PSMA4, PGBD1, FOXO6, KCTD15, PTGR3, MAP4K5, PGBD2, IGFALS, MYO1C, EPHB6, EMC8, SELENOS, PKIG, BCAN, ADORA2A, BECN1, SMCO4, NCKIPSD, DLST, TRIM52, RAB22A, TLE1,
HECW2, CELF5, IFT52, SNX14, UBE3D, MYO19, ITSN2, TXLNA, TUBA1B, PHF1, ANKRD13A, CSRP1, MAFA, PRTG, FOXA3, WDR18, SPRY1, KAT2A, VAV2, CPEB3, SAR1A, DUSP23, IKBIP, TMEM135, KANSL1L,
MANBA, ZNF785, CDCA7, ADISSP, MTCL1, TMEM11, NABP1, TMC6, EI24, ITGB5, CBFA2T3, PDZD11, CCDC82, ELK4, PDCD5, CD55, RARG, C10orf143, POU3F1, CSF1, TIMM22, TMEM178B, GRB14, TUBGCP2, TAF3,
BRSK2, CAPN15, CDKN2AIP, SZRD1, PPP4R3A, RIPK1, GID4, SYNDIG1L, SBNO2, PPP2R5A, TYMP, KCTD12, SLC7A6, FBXO34, NMRAL1, PMP22, FAR2, NDUFAF3, DHTKD1, REV3L, ANAPC2, SLC4A11, MISP3, ALAD, STK10,
NADK2, SPIRE1, MRPL34, NAXE, GYS1, CRYL1, DHRS2, CCAR2, HAUS8, ANKFY1, ZNRD2, SLC3A2, ZNF202, SNX8, SMAGP, USP15, ZBTB44, SH2D7, HDDC3, RHOBTB1, MDK, DHCR7, PTPN23, TENT4A, YWHAQ,
ATP6V0C, CDK19, MICU2, CLDN7, GPRC5C, RASGRP2, LZIC, GPR146, NDUFS6, N4BP1, RASSF7, NNT, SPRY4, EMILIN2, MSX1, CD37, PTGES2, TPST1, ZNF549, SUGP1, CORO6, KISS1R, ETS2, CSRNP2, RBM33,
AZI2, NEMP2, TSPAN10, CHMP4C, EIF4A2, CHEK1, FBF1, HELZ, FBXW2, GAB2, CBX1, ENTPD6, FBXO41, PTPN12, TBX6, UQCRH, GNB5, FKBP4, ETV4, PTPN21, ZBTB34, ATPAF2, CHPF2, TOM1, CEP63,
ADM, KLHL11, ENTPD8, IST1, DDX59, KAT2B, HSPA12A, ETF1, ST3GAL3, MYO5B, PLXNB2, FBXO45, RABL2B, ZNF787, NRBP1, CLGN, PPA1, BBLN, GPD2, RWDD2A, ZC3H7A, PSME3, SMAD1, BMP4, NRL,
ACOT13, PDRG1, SMYD5, PPL, CBX2, EPB41L2, FAM217B, ITPR3, PEG3, CENPT, CRYBG1, HEG1, GOLGA5, GDE1, BTBD1, CD2AP, DEGS2, ZNF219, HNRNPA2B1, TM2D3, C19orf47, ZDHHC2, CNNM2, GNPDA1, ESRP2,
TMEM268, DNAJB11, ACVR2A, CEP131, NLK, CEP135, CAST, SCOC, ROGDI, CHKB-CPT1B, VSIG10, SETD6, ANAPC11, PKM, EXOSC6, TXNDC15, KMT5A, ST6GAL1, PKP3, KLF11, PDIA3, KANSL3, FDFT1, ARRDC2, PIGX,
COG8, NT5DC2, C19orf25, GALNT11, SECISBP2, CENPA, RNF169, AVPR1B, TRIM62, ST6GALNAC2, LRP8, UNC5B, ZBTB46, TGFBR3, CLDN1, PRPF40B, CHD2, TRIM71, SUPT20H, DDIT4, ZBED4, SGSH, CHCHD6, MAPK9, RAB37,
PINK1, CCDC88B, EEIG1, DSTYK, GNAS, NSUN2, NTAQ1, SSBP4, RBFA, POLR3K, TBX1, CCNY, ALDH18A1, WNT3, PPIC, CYP4V2, ASAP2, FOXJ2, UBE2S, ARMC6, GPR157, LRPPRC, SLC9A1, RRP9, TRIM24,
MAMSTR, ARHGAP42, YJU2B, FAF1, AR, SORL1, SLC25A13, FAM135A, PLEKHG5, ZFAND2B, PLCB2, AUNIP, TTC13, ARRDC3, TMEM87B, PIM3, CALB2, OSBPL8, LRRC37B, TPCN1, HSPB9, ZNF512B, ANKRD17, MTNAP1, DLGAP4,
ASB3, ZBTB42, HOOK1, DEPDC5, AKR7A2, ARPC2, KCNK15, CEP57, DCHS2, ZNF594, PIGZ, FBXO30, BIRC6, SMAD2, DGCR8, SENP3, PCSK6, APEH, MRPL55, FRY, ZNF558, EXTL2, MIF, ZNF181, GLT8D2,
KPNB1, CEPT1, DYNLL1, FAM168A, NCAPH, MAPK6, NUBP2, FOXJ3, KLHL5, TUBGCP4, KLHDC1, EXOSC4, PPP2R5D, FLCN, DCTN5, ATOSA, ITGB4, TTI2, SLC19A1, USP46, RNF213, AP5M1, GRIA2, CBFA2T2, TBC1D22B,
VAMP5, RGS17, EIF4G1, METTL26, CNGA1, STRBP, STK40, RFFL, COQ8A, ACCS, ZBED1, PDSS1, GPAT3, CDC14A, ZFP69, P3H1, FASTK, RASD1, COX19, HIP1R, CSE1L, DGAT1, MPP1, ZBTB38, GLG1,
ALDH1L2, DNAJB14, BRME1, MATK, PHKG2, TM6SF1, SGSM2, CSNK1G2, RAC1, STIM2, ZNF746, DOT1L, SDHAF1, B4GALT6, CDKN1C, NXPH1, SUMO2, ADO, CACNA2D4, MROH8, ANKRD50, STYXL1, CCDC134, CHST13, TMED8,
AFF4, OPTN, ATP1A1, JAGN1, MAST2, HNRNPDL, SULT6B1, TP53BP2, HBQ1, VARS1, RAB10, IRF3, CORO7-PAM16, DYM, TIPIN, PAK1, DUS2, TDRD7, KDF1, PLD6, TMEM106B, PHOSPHO2, USP35, BCAS4, FOXRED2,
POC1B, ERCC6, GPT2, TULP4, YBX3, UBE2J2, VMA22, ARHGAP26, PLEKHO2, NUP50, ANKRD44, PAOX, TP53I3, PKNOX2, PSMD12, ARHGEF10L, PPP1R16A, RAB26, DNAJC11, CTNNA1, MBD3, CGB7, UBE2E2, MAST4, CALR,
CAMKK2, SLK, PACSIN3, TMED5, TRIM26, CC2D1A, AGMAT, ADHFE1, DDX46, UNKL, FBRS, ZSCAN29, FAM234A, EMC6, TRAPPC10, FBXO9, NHSL1, CDON, NR1H2, ASAH1, SPIN1, NYAP1, TAOK3, STK24, TIGD2,
BNIP3, TOMM40, TOP6BL, EML4, TNFRSF12A, LHX3, CDK17, NOXA1, BCOR, TRA2B, TMEM14C, NAMPT, FAM117B, WAPL, ANKRD10, NALF2, AXIN2, SLC25A42, C8orf58, PPP1R3C, PPP1R3D, RMND1, KLHL17, GOLGA4, COPS8,
BATF3, MPRIP, USP28, NFKBID, PRMT6, CNN2, RMDN2, HGH1, SOCS3, KIDINS220, SEL1L2, GGA1, TRPM3, SIX5, DENND6A, RHPN2, GAPDH, BPTF, F8, PDGFC, PLOD1, NEK5, ZNF174, RNF216, RHOBTB2,
TGS1, MIB1, PPM1M, KLHL22, H1-4, STEAP1B, MYO1E, ATG9A, DUSP28, BCL10, PPA2, SLC9A8, SEPTIN9, CHML, PRIM1, TARBP2, MYH10, PGS1, SLC25A43, TNPO1, CREG2, MIEN1, CEP350, NUP210, SYNGR3,
RSAD1, PPP1R21, AKT1S1, DTWD2, VASH1, DDAH2, MAML3, ZNF274, SAMD8, HS6ST1, RILPL1, TP53I13, PDLIM2, VAX2, NISCH, ZNF487, JUND, SMC3, ZNF641, VPS16, SLC8B1, RNF123, PDPK1, TRPC4AP, ZNF428,
THYN1, MAST3, ATXN7L3, SPHK1, OST4, PTPDC1, ARHGEF33, JUP, TRAPPC9, EIF3G, SIRT7, CELF4, DGAT2, SLC40A1, CARNMT1, ANAPC16, SMARCD2, PELI3, ZNF292, CDK13, DGKQ, PPP1CB, TMEM50B, SLC43A2, ANKRD36,
PELI2, RUFY2, CHCHD1, PARP10, PPIL4, MSH4, TLE3, TWF2, TMEM201, SOD2, SACK1G, SNX10, MAPRE2, PLEKHA7, TDP2, THTPA, CCDC71L, IQGAP2, PPIL6, PGRMC2, MFAP3L, CLINT1, ZNF34, ARHGEF19, STRN4,
HPRT1, DOCK9, ANKRD13D, HMCES, PRSS12, PHTF1, STK4, LMO7, CGRRF1, RNF6, TXNDC11, AP3B2, SPATA33, CDC25B, WDHD1, IGSF11, SLC2A10, KCNQ2, ZSCAN25, FAM50B, OSMR, CHCHD4, NDUFAF4, ZBTB9, SYT5,
AKT2, SENP5, MGST3, DICER1, HDAC10, CNOT7, PHAF1, TMEM223, USP44, RSRC1, BMPR1A, EIF4A3, PDZD8, ZC3H12A, SGK1, SPATS2, GUSB, SIRT3, OAT, PRPH, KIAA0513, EHD4, ZDHHC16, ATRN, POP7,
PPP6R2, CMPK2, PHYKPL, RNF168, GRK3, RUBCN, WNT1, MATCAP1, WASF3, GPS2, OXTR, OXLD1, SLC71A2, ONECUT2, PDE2A, SLC41A3, ZSCAN22, TRIM32, PSMD11, VWA5B2, YY1, SLC2A6, ZNF333, RAB4B, RPS6KA3,
LRRC71, SLC25A36, OCEL1, ATP2A2, ZNF84, WNT10A, TACC1, KXD1, HOXA4, ACER2, CS, DSC3, XRN2, BRIX1, USP7, DNMT3B, SLC68A1, TAOK2, PCGF2, ECI2, USH1G, B3GALT6, RNF217, IMPDH2, NMNAT1,
ATAD3B, SUMF2, PTBP3, FKBP3, GCSH, IQCE, DHX15, MAGEF1, SELENOP, MIEF2, E2F8, PDIA5, DAB1, ESPN, SREBF1, SLC1A5, NDFIP2, CITED2, EVA1A, KCTD20, RIPK2, NT5DC3, NUP160, DNAJB4, PHF7,
PEX1, NADK, PRDM10, KTN1, ISCU, LAYN, TFB2M, PSMD1, PTPRS, MNT, MBOAT7, SPAG1, NOP14, COMMD5, GAN, CATSPERZ, EPB41, VPS53, FUCA1, ABCD3, NFATC2, PRXL2C, PYGL, CEP70, DIPK1A,
CAMTA2, STX1A, TMPO, CLCN7, FAM177A1, ARSG, RNF138, LRFN2, QPCTL, ILK, SPCS3, TALDO1, CAMKMT, ANKMY2, FAM120B, CHMP1A, RGL1, COL4A4, NCBP1, SPACA6, ZBTB14, LIMD2, GALNT16, ROBO1, ARFGAP1,
CCDC47, RPL13, LHX1, EIF4EBP2, FMNL2, NDUFA10, HNRNPLL, TAF1B, PPM1F, KDM6B, FN1, MAN1A2, ATXN1L, APCDD1, SSC4D, TRMT44, MCM2, YDJC, PRPF19, CTSD, SIVA1, AKIRIN1, MISO1, DDX17, RAD50,
WASL, MST1, SAV1, CYRIB, HRH3, GSR, PGAM5, MKI67, RFX3, PCNA, DCLRE1B, PLEKHA8, TAF10, EBPL, OTUD1, DYRK2, ADAM17, ABCC4, ARPC1A, GTF3A, SLC12A4, PTPN4, ARL2BP, DLC1, DMTF1,
PDHX, RTN3, GMEB1, TMEM35B, IDNK, GALNT4, FGFR1, SPECC1, ATP6V1B2, DDX54, IZUMO4, HEPH, CKS2, ZC3H6, L3MBTL3, SDF2L1, GTF2I, KHK, TRIM39, CRTC3, ZNF329, ETFA, MEF2A, TMEM106C, NEK3,
GYG1, INO80E, WNK4, SNTB2, DHRS7, AARS2, COP1, ACAA1, TNK1, EHD2, FBXO5, MARK4, CBLN1, MRPS25, HMOX2, MARVELD2, CLCN6, SRCIN1, PIK3CA, AGTPBP1, PEX2, KCTD3, PTDSS2, CSNK1E, SNX33,
BPHL, MAP2K5, MCRIP2, EIF2D, CRBN, LTBP2, CT62, ACTR3C, GRK4, TES, CAND2, FBXW7, IL4R, STXBP5, CYTH3, MAP7D2, POGLUT3, DENR, CUTC, TMEM217, TRAF2, PSMD3, UBXN4, SHTN1, EARS2,
CPNE7, FLVCR1, SURF4, ZFP30, GATC, CDK11A, USP47, GNB2, RAB11B, WAC, TOR4A, RIOX1, SLC39A10, IL15RA, KLHL7, VAMP4, HNRNPK, LAPTM4B, TNK2, MSMO1, CFLAR, ING5, ALG13, CTNS, TSPAN3,
DBN1, LRP6, AGO3, MRPL21, MYCBP2, MAN2A2, ZNF148, SAYSD1, ZDHHC13, INSM2, AMDHD2, GFOD1, MIIP, OXR1, MANF, ABAT, ARIH1, KIF17, PPP1R26, PANK4, XRCC3, UBE2J1, ABLIM3, FBXO21, C9orf85,
AKAP9, ATL1, ZNF396, ELOVL7, CPSF3, DAPK1, DNAJA2, NAP1L4, SLC67A2, ZBTB37, CDCA8, ANXA4, NPLOC4, INTS14, FANCI, EDC4, PARP12, HNF4G, CACNB1, RMP64, ZNF852, LOC102724159, FASTKD5, NBEAL1, TAF6L,
HTR6, AGL, ROM1, ARHGAP28, TRIM65, TSR1, SNX5, BCKDK, FANCA, SDF4, ZNF32, SMARCC1, CNIH2, RAB11FIP5, SUCO, HR, USP20, TRAM2, VPS37C, INSIG1, HOOK3, LRRC14, DRAM1, MARCHF10, AAGAB,
FRMD6, CLCN2, SCNN1A, QSOX2, EEF1AKMT4-ECE2, RUFY1, P3H4, GORASP2, RDH13, ZFP64, PIDD1, CEP68, BET1L, RIPOR1, MIDN, ACOT7, JUNB, PPIF, MZT1, CAMK2N1, ZNF879, MTF1, CENPS, CHMP7, MOSPD3,
PRKAG2, CCDC78, RNF38, ITPK1, NPTN, GGT7, TF, SAMD4B, SLC35B3, MAP3K10, CRTC2, PCBP1, CHN1, LIMS1, RNF115, TMEM187, LRRC61, STK32B, ERBIN, ZNFX1, MAF1, SMAD5, SRC, CCDC88A, USB1,
NECTIN3, LPIN1, SUSD3, GNB1L, LONRF1, ASAP3, ATRAID, TK1, NDUFB2, BCR, PRRT2, KIAA0319L, ANKRD36B, APC2, CLTB, MRPL36, SLC16A1, HNRNPD, DEPDC1B, ZNF438, EHMT2, EGR1, RNF10, ARID5A, POLRMT,
KIF4A, PSMG4, NEDD1, LRAT, ERLIN1, CRCP, DOK4, CSKMT, IDH1, BAZ1B, RNF150, PHLDA1, SIN3A, MGAT2, BLMH, ABHD17B, PATL1, BRF1, DBP, FSD1L, ETV6, MTMR4, SS18L2, ZNF384, LATS1,
ATP6V0A2, NSMAF, WNK2, TENT5A, SMYD3, CYBA, POLR2I, GNMT, CTSB, AMD1, ERICH1, SMAP1, RAB43, PRIMPOL, RNF44, CNST, C5orf24, MTERF4, TTBK1, SATB1, MEMO1, TRAV22, CFAP43, LRCH3, TEC,
TBC1D25, PYGO2, POLN, RIC8B, PTDSS1, MPHOSPH9, SMC5, CD320, KIF22, BNIP3L, HSBP1, NME4, TIGD5, UROS, IRX3, PTGDS, ATF3, MARCHF3, NOC3L, PDE4D, CELF6, YY1AP1, SAXO2, CPQ, ACSL3,
TSPAN11, IMPACT, SENP6, SHPK, ZNRF2, STK38L, CDKN2A, TRNP1, SLC25A40, RANBP1, DACT3, FAT1, MRPL40, CCM2, ING2, ZDHHC24, CDK5R1, TYMS, MTRR, TMEM183A, ACSF3, MAPDA, PEDS1-UBE2V1, PITHD1, PCDH9,
CBR1, COMMD6, DOCK8, EIF3B, ALDH3A2, CDR2, IDS, API5, PIGU, SCAF1, KEAP1, DYNLT1, TMEM131, SLC16A6, EXOC3L4, ERI1, ANO8, ZFP36, TUBGCP6, POM121C, NOCT, GLTP, LTO1, GIT1, CNEP1R1,
ASF1B, PREB, HMX3, FBXO17, PHF20, UBE2O, ISYNA1, EXD1, AMPD3, EXOC3, TRAPPC5, SCARB1, RHNO1, CDKN2B, RABEPK, TGFBR1, GNA11, GKAP1, ATP8A1, MCM5, FAM133B, ZNF77, RPL36, HDIP1, XPO5,
PRTFDC1, CALM1, ZC4H2, ILF3, TP53INP2, CHST10, ETV5, SINHCAF, INTS15, TSN, ATP11A, MTHFD2L, ATG16L2, ALG1, PRKDC, C2CD5, TAGLN2, ZNF74, TCTN1, ARPIN-AP3S2, WDR38, CBFB, TMEM25, ENC1, MAP2K3,
IGF2BP2, CHST6, SYDE1, TMEM39A, SEMA4G, DPP9, ZFP41, MTREX, PGBD5, COX20, C2, EFHD2, HOXA6, SLC27A1, C1orf35, CIAO2B, COMMD10, PISD, FBXO10, EHBP1L1, HADH, ACYP1, ZNF48, CEP83, TGFBI,
C17orf113, TMBIM6, RTEL1-TNFRSF6B, CTXN1, ZNF467, TSG101, TTC21A, IL6ST, CNBD2, SRRM2, P4HA3, CENPU, CPLANE1, DHFR, SYDE2, EXD3, C1orf167, ASAP1, GOLIM4, NELFA, USP36, SKIC2, AMIGO1, SLC25A16, FBL,
AP1AR, TAB2, EFCAB14, SPIRE2, PMPCA, TLK2, UBIAD1, PRELID1, AP5B1, NPB, CRAT, DYNLT2, VPS9D1, PITX3, ERGIC1, CDKN2D, TREX1, DNMT3A, ZNF212, SHROOM1, LARP1, INTS6, SLC37A2, NOL8, MARF1,
USP37, EIF2AK4, RAP1B, LIG1, C8orf82, VSIG10L, TSPAN9, YARS1, DCBLD2, AMMECR1L, ARL2-SNX15, SLC25A39, PTPRA, FRMD8, CYBC1, ZNF668, KDM1B, EIF1B, FAM131C, TMEM219, ZNF277, KLHL21, UCHL3, ST6GALNAC6, ANKS3,
ANAPC13, IGF1R, FHL2, KRT10-AS1, IL6R, PRKCQ, PRKD2, MYB, PNPLA6, F2RL3, POLM, DRC5, C6orf47, MTMR2, NTRK1, CES2, NAB2, GNE, ZNF544, TERF2, RPS6KA2, SPTSSA, ZNF536, ATP9B, LSM11,
AGPS, SCD, CTPS1, BSCL2, ATP5F1A, TUBB3, PALS1, PXK, GEMIN5, COIL, TCIRG1, SLC49A4, DENND3, ZSWIM9, TLCD3B, RBM15B, SQSTM1, TMEM39B, FBXL6, AKTIP, PRR36, SACM1L, FNDC3B, NIM1K, DMXL1,
PLBD2, MTFR1L, GNB4, ECE2, EDF1, TPD52L2, ZSCAN32, LRRC45, PNRC1, ADIPOR1, SLC22A5, FASN, ZNF280D, UBA52, ENO3, RNF220, IKZF3, WDR1, AAK1, APPL1, ORC6, PSME1, LSM14B, ASTN2, UNC13B,
THOP1, RAB31, PTK7, INPP5K, KDM4B, APBB3, PLEKHO1, PIERCE2, AP5Z1, ADAT2, CHP1, ZBTB35, CNOT12, XPNPEP1, TUBB4B, RNPS1, P4HB, STXBP4, MEGF11, EDARADD, ZNF891, CISD3, SAP130, SESN1, LRIG3,
LRRC41, EPAS1, UBALD1, MCAT, CELF1, S1PR2, HCFC2, PRAG1, LHPP, MFSD11, EPRS1, USP10, QTRT1, GLIPR2, STIMATE-MUSTN1, FBXL13, RPL26, EPS15L1, SNX9, PLCH2, PHLDA3, SNX29, DVL2, ST8SIA6, SLC12A7
